# Natural_killer_cell (part 4 of 4)

Organism: Homo sapiens
Source: Enrichr library Jensen TISSUES
Set type: genes or proteins expressed in a tissue or cell type
Resource: http://tissues.jensenlab.org/

Genes, continued:
SERPINI1, SERPINI2, SERTAD1, SERTAD2, SERTAD3, SESN1, SET, SETD1A, SETD1B, SETD2, SETD3, SETD5, SETD9, SETDB1, SETDB2, SETX, SF1, SF3A1, SF3A2, SF3A3, SF3B1, SF3B2, SF3B3, SF3B4, SF3B5,
SF3B6, SFI1, SFN, SFPQ, SFSWAP, SFT2D1, SFT2D2, SFT2D3, SFXN1, SFXN2, SFXN3, SFXN5, SGF29, SGIP1, SGK1, SGPL1, SGPP1, SGSH, SGSM2, SGSM3, SGTA, SH2B2, SH2B3, SH2D1A, SH2D1B,
SH2D2A, SH2D3C, SH2D4A, SH2D4B, SH3BGRL, SH3BGRL3, SH3BP1, SH3BP5, SH3D19, SH3GL1, SH3GL2, SH3GLB1, SH3GLB2, SH3KBP1, SH3RF2, SH3YL1, SHANK1, SHANK2, SHARPIN, SHC1, SHFL, SHISA3, SHISA4, SHISA5, SHISAL2B,
SHKBP1, SHLD2, SHMT1, SHMT2, SHOC2, SHPK, SHQ1, SHROOM1, SHROOM2, SHTN1, SIDT1, SIDT2, SIGIRR, SIGLEC7, SIGLEC9, SIGMAR1, SIK1, SIK3, SIKE1, SIL1, SIM1, SIN3A, SIN3B, SINHCAF, SIPA1,
SIPA1L1, SIPA1L2, SIRPA, SIRPB1, SIRT2, SIRT3, SIRT5, SIRT6, SIRT7, SIT1, SIX5, SKA2, SKAP1, SKAP2, SKIC2, SKIC3, SKIC8, SKP1, SLA, SLA2, SLAIN1, SLAIN2, SLAMF6, SLAMF7, SLBP,
SLC10A3, SLC10A7, SLC12A1, SLC12A6, SLC12A7, SLC12A9, SLC15A4, SLC16A3, SLC16A6, SLC16A7, SLC16A8, SLC17A8, SLC1A5, SLC20A1, SLC22A15, SLC22A8, SLC22A9, SLC24A4, SLC25A1, SLC25A10, SLC25A11, SLC25A12, SLC25A13, SLC25A18, SLC25A20,
SLC25A22, SLC25A23, SLC25A24, SLC25A25, SLC25A3, SLC25A31, SLC25A32, SLC25A36, SLC25A38, SLC25A4, SLC25A40, SLC25A44, SLC25A46, SLC25A47, SLC25A5, SLC25A51, SLC25A6, SLC26A7, SLC26A9, SLC27A1, SLC27A3, SLC27A4, SLC28A1, SLC2A1, SLC2A14,
SLC2A3, SLC2A4RG, SLC30A1, SLC30A6, SLC30A7, SLC30A8, SLC30A9, SLC32A1, SLC33A1, SLC35A2, SLC35A4, SLC35B1, SLC35B2, SLC35D1, SLC35D2, SLC35E1, SLC35E2A, SLC35E2B, SLC35F6, SLC37A3, SLC38A1, SLC38A10, SLC38A11, SLC38A2, SLC39A1,
SLC39A11, SLC39A13, SLC39A4, SLC39A6, SLC39A7, SLC39A9, SLC3A2, SLC43A3, SLC44A1, SLC44A2, SLC44A3, SLC46A3, SLC49A4, SLC4A1, SLC4A1AP, SLC4A2, SLC50A1, SLC52A2, SLC5A3, SLC61A1, SLC66A2, SLC66A3, SLC6A16, SLC6A17, SLC6A20,
SLC71A2, SLC75A1, SLC7A1, SLC7A6, SLC8B1, SLC9A2, SLC9A4, SLC9A6, SLC9A7, SLC9A9, SLC9B2, SLCO3A1, SLCO4C1, SLCO6A1, SLF1, SLF2, SLFN11, SLFN13, SLFN5, SLIRP, SLIT2, SLITRK5, SLITRK6, SLK, SLMAP,
SLTM, SLU7, SLX9, SMAD1, SMAD2, SMAD3, SMAD4, SMAD5, SMAD7, SMAD9, SMAGP, SMAP1, SMAP2, SMARCA1, SMARCA2, SMARCA4, SMARCA5, SMARCAD1, SMARCAL1, SMARCB1, SMARCC1, SMARCC2, SMARCD1, SMARCD2, SMARCD3,
SMARCE1, SMC1A, SMC1B, SMC2, SMC3, SMC4, SMC5, SMC6, SMCHD1, SMCO2, SMDT1, SMG1, SMG5, SMG6, SMG7, SMG8, SMG9, SMIM29, SMIM7, SMN1, SMN2, SMNDC1, SMPD1, SMPD2, SMPD4,
SMS, SMTNL2, SMU1, SMURF2, SMYD2, SMYD3, SMYD4, SMYD5, SNAP23, SNAP29, SNAPC4, SNAPC5, SNAPIN, SNCA, SND1, SNF8, SNHG32, SNIP1, SNN, SNRK, SNRNP200, SNRNP25, SNRNP27, SNRNP35, SNRNP40,
SNRNP48, SNRNP70, SNRPA, SNRPA1, SNRPB, SNRPB2, SNRPC, SNRPD1, SNRPD2, SNRPD3, SNRPE, SNRPF, SNRPG, SNRPN, SNTA1, SNTB1, SNTB2, SNU13, SNUPN, SNURF, SNW1, SNX1, SNX10, SNX12, SNX13,
SNX15, SNX16, SNX17, SNX18, SNX19, SNX2, SNX20, SNX22, SNX25, SNX27, SNX29, SNX3, SNX30, SNX32, SNX4, SNX5, SNX6, SNX9, SOAT1, SOCS3, SOD1, SOD2, SON, SORBS3, SORCS2,
SORD, SORL1, SORT1, SOS1, SOS2, SOWAHB, SOWAHD, SOX3, SOX30, SOX4, SP1, SP100, SP110, SP140, SP140L, SP2, SP3, SP4, SP5, SP6, SP8, SP9, SPAG16, SPAG17, SPAG7,
SPAG8, SPAG9, SPANXD, SPART, SPAST, SPATA13, SPATA16, SPATA17, SPATA18, SPATA19, SPATA20, SPATA2L, SPATA31G1, SPATA9, SPATS2, SPC24, SPCS1, SPCS2, SPCS3, SPDYA, SPECC1, SPECC1L, SPEF2, SPEG, SPEN,
SPG11, SPG21, SPG7, SPIN1, SPINT2, SPIRE1, SPIRE2, SPMIP4, SPN, SPNS1, SPOCK2, SPON2, SPOP, SPOPL, SPOUT1, SPPL2A, SPRED1, SPRR2A, SPRR2B, SPRR2D, SPRR2E, SPRR2F, SPRR2G, SPRYD3, SPRYD4,
SPRYD7, SPTA1, SPTAN1, SPTB, SPTBN1, SPTBN2, SPTBN4, SPTLC1, SPTLC2, SPTLC3, SPTSSA, SPTY2D1, SQOR, SQSTM1, SRA1, SRBD1, SRC, SRCAP, SRCIN1, SRD5A1, SREBF2, SREK1, SREK1IP1, SRF, SRFBP1,
SRGAP1, SRGAP2, SRGAP3, SRGN, SRI, SRL, SRM, SRMS, SRP14, SRP19, SRP54, SRP68, SRP72, SRP9, SRPK1, SRPK2, SRPK3, SRPRA, SRPRB, SRRD, SRRM1, SRRM2, SRRT, SRSF1, SRSF10,
SRSF11, SRSF12, SRSF2, SRSF3, SRSF4, SRSF5, SRSF6, SRSF7, SRSF9, SS18, SS18L1, SS18L2, SSB, SSBP1, SSBP2, SSBP3, SSBP4, SSH1, SSH2, SSH3, SSNA1, SSR1, SSR2, SSR3, SSR4,
SSRP1, SSU72, ST13, ST14, ST3GAL1, ST3GAL5, ST3GAL6, ST6GAL1, ST6GAL2, ST7, ST8SIA6, STAB1, STAB2, STAG1, STAG2, STAG3, STAM, STAM2, STAMBP, STAMBPL1, STARD13, STARD3, STARD3NL, STARD7, STARD9,
STAT1, STAT2, STAT3, STAT4, STAT5A, STAT5B, STAT6, STAU1, STAU2, STEEP1, STIM1, STIM2, STING1, STIP1, STK10, STK11IP, STK17A, STK17B, STK25, STK26, STK3, STK31, STK32B, STK36, STK38,
STK38L, STK39, STK4, STK40, STMN1, STMN2, STMN3, STMN4, STN1, STOM, STOML2, STOML3, STON2, STOX1, STPG4, STRA13, STRADB, STRAP, STRBP, STRIP1, STRIP2, STRN, STRN3, STRN4, STS,
STT3A, STT3B, STUB1, STX10, STX11, STX12, STX16, STX17, STX18, STX19, STX1A, STX3, STX4, STX5, STX6, STX7, STX8, STXBP1, STXBP2, STXBP3, STXBP5, STYX, STYXL2, SUB1, SUCLA2,
SUCLG1, SUCLG2, SUCO, SUDS3, SUGCT, SUGP1, SUGP2, SUGT1, SULF1, SULT1A1, SULT1A2, SULT1A4, SULT1B1, SULT1C3, SULT4A1, SUMF1, SUMF2, SUMO1, SUMO2, SUMO3, SUMO4, SUN1, SUN2, SUPT16H, SUPT4H1,
SUPT5H, SUPT6H, SUPV3L1, SURF1, SURF2, SURF4, SURF6, SUSD1, SUSD6, SUV39H1, SUZ12, SVIL, SVIP, SWAP70, SYAP1, SYCN, SYCP1, SYCP3, SYDE1, SYF2, SYK, SYMPK, SYN1, SYNCRIP, SYNE1,
SYNE2, SYNE3, SYNGAP1, SYNGR1, SYNGR2, SYNGR3, SYNJ1, SYNJ2, SYNM, SYNRG, SYPL1, SYS1, SYT10, SYT11, SYT13, SYT14, SYT17, SYT4, SYTL1, SYTL2, SYTL3, SYTL4, SYTL5, SYVN1, SZRD1,
TAB1, TAB2, TACC1, TACC3, TACO1, TADA2B, TADA3, TAF1, TAF10, TAF11, TAF12, TAF15, TAF1C, TAF1D, TAF1L, TAF2, TAF3, TAF4, TAF5, TAF5L, TAF6, TAF7, TAF8, TAF9, TAF9B,
TAFA4, TAGAP, TAGLN, TAGLN2, TAGLN3, TAL1, TALDO1, TAMALIN, TANC2, TANGO2, TANGO6, TANK, TAOK1, TAOK2, TAOK3, TAP1, TAP2, TAPBP, TAPBPL, TARBP1, TARBP2, TARDBP, TARS1, TARS2, TARS3,
TAS2R14, TAS2R40, TASOR, TASOR2, TATDN1, TATDN2, TATDN3, TAX1BP1, TAX1BP3, TBC1D1, TBC1D10A, TBC1D10B, TBC1D10C, TBC1D13, TBC1D14, TBC1D15, TBC1D17, TBC1D2, TBC1D22A, TBC1D22B, TBC1D23, TBC1D24, TBC1D26, TBC1D2B, TBC1D31,
TBC1D32, TBC1D4, TBC1D5, TBC1D8, TBC1D8B, TBC1D9B, TBCA, TBCB, TBCC, TBCD, TBCE, TBCEL, TBCK, TBK1, TBKBP1, TBL1X, TBL1XR1, TBL1Y, TBL2, TBL3, TBPL1, TBR1, TBX2, TBX20, TBX21,
TBX3, TBXAS1, TC2N, TCEA1, TCEA2, TCEAL1, TCEAL3, TCEAL4, TCEAL5, TCEAL6, TCEANC2, TCERG1, TCERG1L, TCF12, TCF20, TCF25, TCF3, TCF4, TCF7, TCF7L1, TCF7L2, TCFL5, TCHP, TCIM, TCIRG1,
TCL1A, TCOF1, TCP1, TCP10L, TCP11L1, TCTA, TCTN3, TDG, TDP1, TDP2, TDRD1, TDRD15, TDRD3, TDRD7, TDRKH, TEC, TECPR1, TECR, TECRL, TEDC1, TEKT1, TEKT2, TEKT4, TELO2, TENM3,
TENT4A, TENT4B, TENT5A, TENT5B, TENT5C, TEP1, TEPSIN, TERF1, TERF2, TERF2IP, TERT, TES, TESC, TESK2, TET2, TET3, TEX10, TEX15, TEX2, TEX261, TEX264, TEX35, TF, TFAM, TFAP4,
TFCP2, TFCP2L1, TFDP1, TFDP2, TFE3, TFEB, TFEC, TFF1, TFG, TFIP11, TFPT, TFRC, TGFB1, TGFB1I1, TGFB2, TGFBI, TGFBR2, TGFBR3, TGFBRAP1, TGIF1, TGM1, TGM2, TGM3, TGM7, TGOLN2,
THADA, THAP11, THAP12, THAP4, THAP5, THAP7, THBS1, THBS2, THBS3, THEM4, THEM6, THEMIS, THEMIS2, THG1L, THNSL1, THOC1, THOC2, THOC3, THOC5, THOC6, THOC7, THOP1, THRAP3, THUMPD1, THUMPD3,
THY1, THYN1, TIA1, TIAL1, TIAM1, TIAM2, TICAM1, TICAM2, TIGAR, TIGD4, TIGD5, TIGD7, TIMCC, TIMM10, TIMM13, TIMM17A, TIMM17B, TIMM21, TIMM22, TIMM23B, TIMM29, TIMM44, TIMM50, TIMM8A, TIMM8B,
TIMM9, TIMMDC1, TIMP1, TIMP2, TINF2, TIPARP, TIPE1, TIPE2, TIPE3, TIPRL, TIRAP, TJAP1, TJP2, TJP3, TK1, TK2, TKFC, TKT, TKTL1, TKTL2, TLCD3B, TLE1, TLE2, TLE3, TLE4,
TLE5, TLK1, TLK2, TLL2, TLN1, TLN2, TLNRD1, TLR1, TLR2, TLR3, TLR8, TLR9, TM2D1, TM2D2, TM2D3, TM6SF2, TM9SF1, TM9SF2, TM9SF3, TM9SF4, TMA16, TMA7, TMBIM1, TMBIM6, TMC1,
TMC6, TMC7, TMC8, TMCC1, TMCC2, TMCO1, TMCO6, TMED1, TMED10, TMED2, TMED3, TMED4, TMED5, TMED8, TMED9, TMEM101, TMEM106B, TMEM109, TMEM11, TMEM115, TMEM117, TMEM123, TMEM126A, TMEM126B, TMEM127,
TMEM128, TMEM130, TMEM131, TMEM131L, TMEM134, TMEM140, TMEM147, TMEM14A, TMEM14B, TMEM14C, TMEM150A, TMEM160, TMEM161A, TMEM163, TMEM165, TMEM176A, TMEM18, TMEM183A, TMEM184B, TMEM184C, TMEM185A, TMEM192, TMEM196, TMEM203, TMEM204,
TMEM205, TMEM208, TMEM209, TMEM214, TMEM218, TMEM222, TMEM223, TMEM230, TMEM240, TMEM243, TMEM245, TMEM248, TMEM25, TMEM254, TMEM256, TMEM259, TMEM260, TMEM263, TMEM33, TMEM41A, TMEM41B, TMEM43, TMEM44, TMEM50A, TMEM50B,
TMEM53, TMEM59, TMEM59L, TMEM63A, TMEM63B, TMEM65, TMEM68, TMEM70, TMEM71, TMEM80, TMEM87A, TMEM92, TMEM97, TMEM9B, TMF1, TMIE, TMIGD2, TMLHE, TMOD2, TMOD3, TMOD4, TMPO, TMPRSS11A, TMPRSS13, TMPRSS15,
TMSB10, TMSB15A, TMSB4X, TMSB4Y, TMT1A, TMTC1, TMTC3, TMUB1, TMUB2, TMX1, TMX2, TMX3, TMX4, TNC, TNFAIP2, TNFAIP3, TNFAIP8, TNFRSF10B, TNFRSF14, TNFRSF1B, TNFSF10, TNFSF12, TNFSF13B, TNFSF14, TNIK,
TNIP1, TNIP2, TNK2, TNKS, TNKS2, TNNC2, TNNI3, TNNI3K, TNNT1, TNPO1, TNPO2, TNPO3, TNRC18, TNRC6A, TNRC6B, TNXB, TOB1, TOB2, TOE1, TOLLIP, TOM1, TOM1L1, TOM1L2, TOMM20, TOMM22,
TOMM34, TOMM40, TOMM40L, TOMM5, TOMM7, TOMM70, TONSL, TOP1, TOP1MT, TOP2A, TOP2B, TOP3B, TOPAZ1, TOPBP1, TOR1A, TOR1AIP1, TOR1AIP2, TOR1B, TOR2A, TOR3A, TOR4A, TOX, TOX2, TOX3, TOX4,
TP53, TP53BP1, TP53BP2, TP53I11, TP53INP2, TP53RK, TPBG, TPD52, TPD52L2, TPI1, TPK1, TPM1, TPM2, TPM4, TPMT, TPP1, TPP2, TPR, TPRG1L, TPRKB, TPRN, TPST2, TPT1, TRA2A, TRA2B,
TRABD, TRADD, TRAF2, TRAF3, TRAF3IP3, TRAF4, TRAF5, TRAF6, TRAF7, TRAFD1, TRAK1, TRAK2, TRAM1, TRANK1, TRAP1, TRAPPC1, TRAPPC10, TRAPPC11, TRAPPC12, TRAPPC13, TRAPPC14, TRAPPC2, TRAPPC2L, TRAPPC3, TRAPPC4,
TRAPPC5, TRAPPC6A, TRAPPC6B, TRAPPC8, TRAPPC9, TRAT1, TREML1, TRIAP1, TRIB1, TRIB2, TRIB3, TRIM13, TRIM14, TRIM15, TRIM2, TRIM21, TRIM22, TRIM24, TRIM25, TRIM26, TRIM27, TRIM28, TRIM29, TRIM32, TRIM33,
TRIM37, TRIM38, TRIM4, TRIM41, TRIM44, TRIM47, TRIM51, TRIM52, TRIM56, TRIM58, TRIM63, TRIM65, TRIM68, TRIM7, TRIM8, TRIOBP, TRIP11, TRIP12, TRIP4, TRIP6, TRIR, TRMT10C, TRMT11, TRMT112, TRMT13,
TRMT1L, TRMT2A, TRMT2B, TRMT6, TRMT61A, TRMT61B, TRMU, TRNAU1AP, TRNT1, TRPM6, TRPT1, TRPV2, TRPV6, TRRAP, TRUB1, TSBP1, TSC1, TSC2, TSC22D1, TSC22D2, TSC22D3, TSC22D4, TSEN15, TSEN34, TSEN54,
TSFM, TSG101, TSHZ2, TSKS, TSLIG1, TSLIG2, TSLIG3A, TSLIG3B, TSLIG3C, TSN, TSNAX, TSPAN13, TSPAN14, TSPAN3, TSPO, TSPOAP1, TSPYL1, TSPYL2, TSPYL4, TSR1, TSR2, TSR3, TSSC4, TSSK1B, TSSK3,
TSSK6, TST, TSTD1, TTBK1, TTBK2, TTC1, TTC13, TTC14, TTC17, TTC19, TTC23, TTC27, TTC3, TTC31, TTC38, TTC39B, TTC39C, TTC4, TTC5, TTC7A, TTC8, TTC9, TTC9C, TTF1, TTF2,
TTI1, TTK, TTLL12, TTLL6, TTN, TTR, TTYH2, TUB, TUBA1A, TUBA1B, TUBA1C, TUBA3C, TUBA3D, TUBA3E, TUBA4A, TUBA8, TUBAL3, TUBB, TUBB1, TUBB2A, TUBB2B, TUBB3, TUBB4A, TUBB4B, TUBB6,
TUBB8, TUBG1, TUBG2, TUBGCP2, TUBGCP3, TUBGCP4, TUBGCP5, TUBGCP6, TUFM, TUSC2, TUT1, TUT4, TUT7, TWF1, TWF2, TXK, TXLNA, TXLNG, TXN, TXN2, TXNDC11, TXNDC12, TXNDC15, TXNDC17, TXNDC5,
TXNDC9, TXNIP, TXNL1, TXNL4A, TXNRD1, TXNRD2, TYK2, TYMP, TYMS, TYROBP, TYW5, U2AF1, U2AF1L4, U2AF2, U2SURP, UACA, UAP1, UAP1L1, UBA1, UBA2, UBA3, UBA5, UBA52, UBA6, UBA7,
UBAC1, UBAC2, UBAP1, UBAP2, UBAP2L, UBASH3A, UBASH3B, UBB, UBC, UBE2A, UBE2B, UBE2C, UBE2D1, UBE2D2, UBE2D3, UBE2D4, UBE2E1, UBE2E2, UBE2E3, UBE2F, UBE2G1, UBE2H, UBE2I, UBE2J1, UBE2K,
UBE2L3, UBE2L6, UBE2M, UBE2N, UBE2NL, UBE2O, UBE2Q1, UBE2Q2, UBE2R2, UBE2S, UBE2V1, UBE2V2, UBE2Z, UBE3A, UBE3B, UBE3C, UBE3D, UBE4A, UBE4B, UBFD1, UBL3, UBL4A, UBL5, UBL7, UBLCP1,
UBN1, UBP1, UBQLN1, UBQLN2, UBQLN4, UBR1, UBR2, UBR3, UBR4, UBR5, UBR7, UBTD1, UBTF, UBXN1, UBXN11, UBXN4, UBXN6, UBXN7, UCHL3, UCHL5, UCKL1, UCMA, UCP2, UEVLD, UFC1,
UFD1, UFL1, UFM1, UFSP2, UGCG, UGDH, UGGT1, UGGT2, UGP2, UGT1A4, UGT1A7, UGT2B17, UHMK1, UHRF2, UIMC1, ULK1, ULK2, ULK4, UMPS, UNC119, UNC119B, UNC13A, UNC13C, UNC13D, UNC45A,
UNC50, UNC5A, UNC5B, UNC5C, UNC5D, UNC80, UNC93B1, UNG, UNK, UPF1, UPF2, UPF3A, UPF3B, UPK3B, UPP1, UQCC1, UQCC2, UQCR10, UQCR11, UQCRB, UQCRC1, UQCRC2, UQCRFS1, UQCRH, UQCRQ,
URB1, URB2, URI1, URM1, UROD, UROS, USB1, USE1, USF1, USF2, USH1C, USH2A, USO1, USP1, USP10, USP11, USP13, USP14, USP15, USP16, USP19, USP20, USP22, USP24, USP25,
USP28, USP29, USP3, USP33, USP34, USP35, USP36, USP39, USP4, USP44, USP47, USP48, USP5, USP7, USP8, USP9X, USP9Y, USPL1, UTP11, UTP14A, UTP14C, UTP15, UTP18, UTP20, UTP23,
UTP25, UTP3, UTP4, UTP6, UTRN, UTS2, UVRAG, UVSSA, UXS1, UXT, VAC14, VAMP1, VAMP2, VAMP3, VAMP4, VAMP5, VAMP7, VAMP8, VAPA, VAPB, VARS1, VARS2, VASP, VAT1, VAV1,
VAV2, VAV3, VBP1, VCAN, VCL, VCP, VCPIP1, VCPKMT, VDAC1, VDAC2, VDAC3, VENTX, VEZF1, VGF, VGLL4, VILL, VIM, VIPAS39, VIRMA, VKORC1, VKORC1L1, VMA12, VMA21, VMA22, VMAC,
VMP1, VNN2, VOPP1, VPS13A, VPS13B, VPS13C, VPS13D, VPS16, VPS18, VPS25, VPS26A, VPS26B, VPS26C, VPS28, VPS29, VPS33A, VPS33B, VPS35, VPS35L, VPS36, VPS37A, VPS37B, VPS39, VPS41, VPS45,
VPS4A, VPS4B, VPS50, VPS51, VPS52, VPS53, VPS54, VPS72, VPS8, VRK1, VRK3, VSIR, VSTM4, VTA1, VTI1A, VTI1B, VWA3A, VWA5A, VWA5B1, VWA8, VWF, WAC, WAPL, WARS1, WARS2,
WAS, WASF2, WASF3, WASH4P, WASHC2A, WASHC3, WASHC4, WASHC5, WASL, WBP11, WBP1L, WBP2, WBP2NL, WBP4, WDFY1, WDFY4, WDR1, WDR11, WDR12, WDR13, WDR17, WDR18, WDR26, WDR3, WDR33,
WDR35, WDR36, WDR37, WDR41, WDR43, WDR44, WDR45, WDR45B, WDR46, WDR47, WDR48, WDR5, WDR54, WDR55, WDR59, WDR6, WDR64, WDR7, WDR70, WDR72, WDR73, WDR74, WDR75, WDR77, WDR81,
WDR82, WDR83, WDR83OS, WDR87, WDR89, WDR91, WDSUB1, WDTC1, WIPF1, WIPF2, WIPI1, WIPI2, WIZ, WNK1, WNK2, WNK3, WNK4, WNT10B, WNT3A, WNT8B, WRAP73, WRNIP1, WSB1, WSB2, WTAP,
WWC3, WWOX, WWP1, WWP2, XAB2, XAF1, XAGE2, XBP1, XCL1, XDH, XIAP, XIRP1, XIRP2, XKR8, XPA, XPC, XPNPEP1, XPNPEP3, XPO1, XPO4, XPO5, XPO6, XPO7, XPOT, XRCC1,
XRCC3, XRCC4, XRCC5, XRCC6, XRN1, XRN2, XTBD1, XYLT2, YAF2, YARS1, YARS2, YBEY, YBX1, YBX2, YBX3, YDJC, YEATS2, YEATS4, YES1, YIF1A, YIF1B, YIPF1, YIPF2, YIPF3, YIPF4,
YIPF5, YIPF6, YJU2B, YKT6, YLPM1, YME1L1, YPEL1, YPEL5, YS003, YTHDC1, YTHDC2, YTHDF1, YTHDF2, YWHAB, YWHAE, YWHAG, YWHAH, YWHAQ, YWHAZ, YY1, YY1AP1, YY2, ZAP70, ZBBX, ZBED1,
ZBED10P, ZBED5, ZBP1, ZBTB1, ZBTB11, ZBTB14, ZBTB16, ZBTB18, ZBTB20, ZBTB22, ZBTB25, ZBTB33, ZBTB35, ZBTB38, ZBTB4, ZBTB44, ZBTB47, ZBTB48, ZBTB7A, ZBTB9, ZC2HC1C, ZC3H11A, ZC3H13, ZC3H14, ZC3H15,
ZC3H18, ZC3H3, ZC3H4, ZC3H6, ZC3H7A, ZC3H7B, ZC3H8, ZC3HAV1, ZC3HC1, ZCCHC10, ZCCHC17, ZCCHC8, ZCCHC9, ZCRB1, ZDBF2, ZDHHC12, ZDHHC15, ZDHHC17, ZDHHC19, ZDHHC20, ZDHHC24, ZDHHC5, ZDHHC6, ZDHHC7, ZDHHC8,
ZEB1, ZEB2, ZFAND1, ZFAND2B, ZFAND3, ZFAND4, ZFAND5, ZFAND6, ZFC3H1, ZFHX3, ZFHX4, ZFP14, ZFP2, ZFP28, ZFP30, ZFP36, ZFP36L1, ZFP36L2, ZFP42, ZFP62, ZFP64, ZFP69, ZFP91, ZFPL1, ZFPM1,
ZFR, ZFR2, ZFX, ZFY, ZFYVE16, ZFYVE19, ZFYVE27, ZFYVE28, ZG16B, ZGPAT, ZGRF1, ZHX1, ZHX2, ZIC2, ZIC4, ZIM3, ZKSCAN1, ZKSCAN2, ZKSCAN5, ZKSCAN7, ZKSCAN8, ZMAT2, ZMIZ1, ZMIZ2, ZMPSTE24,
ZMYM2, ZMYM3, ZMYM4, ZMYM5, ZMYM6, ZMYND11, ZMYND8, ZNF100, ZNF107, ZNF112, ZNF117, ZNF121, ZNF124, ZNF135, ZNF136, ZNF138, ZNF14, ZNF141, ZNF143, ZNF146, ZNF148, ZNF155, ZNF160, ZNF175, ZNF18,
ZNF181, ZNF184, ZNF185, ZNF189, ZNF195, ZNF197, ZNF20, ZNF207, ZNF208, ZNF211, ZNF212, ZNF217, ZNF22, ZNF221, ZNF222, ZNF223, ZNF226, ZNF227, ZNF229, ZNF23, ZNF230, ZNF232, ZNF233, ZNF235, ZNF236,
ZNF24, ZNF248, ZNF25, ZNF254, ZNF257, ZNF263, ZNF264, ZNF266, ZNF267, ZNF273, ZNF274, ZNF276, ZNF277, ZNF28, ZNF280C, ZNF281, ZNF284, ZNF287, ZNF292, ZNF30, ZNF300, ZNF302, ZNF311, ZNF317, ZNF318,
ZNF319, ZNF32, ZNF320, ZNF326, ZNF329, ZNF331, ZNF33A, ZNF34, ZNF346, ZNF347, ZNF354A, ZNF354B, ZNF354C, ZNF362, ZNF365, ZNF382, ZNF384, ZNF385A, ZNF385B, ZNF394, ZNF395, ZNF397, ZNF404, ZNF407, ZNF410,
ZNF414, ZNF415, ZNF419, ZNF420, ZNF426, ZNF428, ZNF429, ZNF43, ZNF430, ZNF431, ZNF433, ZNF438, ZNF439, ZNF44, ZNF440, ZNF442, ZNF443, ZNF444, ZNF449, ZNF45, ZNF451, ZNF454, ZNF462, ZNF468, ZNF471,
ZNF479, ZNF48, ZNF480, ZNF483, ZNF484, ZNF485, ZNF490, ZNF491, ZNF492, ZNF493, ZNF501, ZNF502, ZNF506, ZNF510, ZNF511, ZNF512, ZNF512B, ZNF516, ZNF519, ZNF521, ZNF525, ZNF526, ZNF527, ZNF528, ZNF529,
ZNF534, ZNF536, ZNF540, ZNF543, ZNF546, ZNF547, ZNF554, ZNF557, ZNF559, ZNF560, ZNF562, ZNF563, ZNF565, ZNF568, ZNF570, ZNF571, ZNF573, ZNF574, ZNF579, ZNF581, ZNF585A, ZNF592, ZNF594, ZNF595, ZNF597,
ZNF598, ZNF599, ZNF600, ZNF605, ZNF606, ZNF607, ZNF608, ZNF609, ZNF611, ZNF615, ZNF616, ZNF619, ZNF621, ZNF622, ZNF624, ZNF626, ZNF627, ZNF638, ZNF639, ZNF641, ZNF652, ZNF654, ZNF655, ZNF658, ZNF66,
ZNF660, ZNF664, ZNF665, ZNF668, ZNF669, ZNF670, ZNF671, ZNF672, ZNF675, ZNF676, ZNF677, ZNF678, ZNF680, ZNF681, ZNF682, ZNF683, ZNF687, ZNF688, ZNF691, ZNF692, ZNF695, ZNF699, ZNF7, ZNF700, ZNF701,
ZNF704, ZNF705G, ZNF706, ZNF708, ZNF709, ZNF709P, ZNF711, ZNF713, ZNF714, ZNF716, ZNF717, ZNF721, ZNF724, ZNF726, ZNF730, ZNF732, ZNF736, ZNF74, ZNF740, ZNF746, ZNF749, ZNF75A, ZNF75D, ZNF76, ZNF765,
ZNF766, ZNF768, ZNF773, ZNF778, ZNF781, ZNF782, ZNF783, ZNF785, ZNF786, ZNF787, ZNF79, ZNF790, ZNF791, ZNF799, ZNF800, ZNF805, ZNF808, ZNF813, ZNF816, ZNF823, ZNF83, ZNF830, ZNF836, ZNF84, ZNF841,
ZNF844, ZNF845, ZNF846, ZNF85, ZNF852, ZNF860, ZNF862, ZNF875, ZNF879, ZNF880, ZNF90, ZNF91, ZNF92, ZNF93, ZNF98, ZNFX1, ZNG1F, ZNHIT1, ZNHIT3, ZNHIT6, ZNRD2, ZNRF2, ZNRF4, ZPBP, ZPR1,
ZRANB1, ZRANB2, ZSCAN12, ZSCAN18, ZSCAN2, ZSCAN20, ZSCAN21, ZSCAN22, ZSCAN29, ZSCAN5A, ZSWIM4, ZSWIM5, ZSWIM6, ZSWIM8, ZUP1, ZW10, ZWILCH, ZXDC, ZYG11A, ZYX, ZZEF1, ZZZ3
